# Inh L3-5 PVALB ISG20 - Brain

Organism: Homo sapiens
Source: Enrichr library HuBMAP ASCTplusB augmented 2022
Set type: marker genes of a cell type
Resource: https://hubmapconsortium.github.io/ccf-asct-reporter/

Genes (103):
TAFA2 RAB3C UNC13A PRMT8 HCN1 VSTM2A AMER3 GPR12 CSRNP3 RUNDC3B SV2B SYNPR FAM135B GABRB3 VWC2L CNTNAP2 RUNDC3A CHRNB2 NOL4 HMGCLL1 GRM7 LRRTM1 GABRG2 ELAVL2 CELF4
GRIN2B VWC2 CACNB4 CDH12 DACH2 GLRA3 SYP OLFM3 SYT5 PAK5 CACNA1B LOC105377862 FRRS1L SVOP OPRK1 NRXN1 ZNF540 CNTNAP5 NAPB SLC7A14 CACNA1E CADM2 PCSK2 CHGB RBFOX1
SYT16 GPR61 DDX25 KLHL1 ADCY2 SYT4 AJAP1 RALYL TMEM196 SLC4A10 SCN3B GLT1D1 CALN1 PTPN5 ERBB4 DLG2 GRM5 CACNB2 CTNNA2 CADPS STXBP5L DPP10 DOK6 CNTN1 FNDC9
RIIAD1 ATCAY LGI1 GALNTL6 HS6ST3 UNC79 SNAP91 SCG3 ST8SIA3 CNTN4 RIMBP2 ATP8A2 TMEM130 NSG2 CDH7 CLVS1 FUT9 AGBL4 SIAH3 ACSL6 MYT1L LRRC7 LOC101926942 SV2C MAPT
ESRRG SGSM1 NEXMIF
